Organism: Homo sapiens
Source: Harmonizome dataset GeneSigDB Published Gene Signatures
Set type: PubMedID
Association: gene-PubMedID associations by PubMedID of publication reporting gene signature
Measurement: association by data aggregation

Genes (13):
- ASPM (assembly factor for spindle microtubules)
- CCNB1 (cyclin B1)
- CDKN3 (cyclin dependent kinase inhibitor 3)
- CKS2 (CDC28 protein kinase regulatory subunit 2)
- FBLN1 (fibulin 1)
- FEN1 (flap structure-specific endonuclease 1)
- HMGCR (3-hydroxy-3-methylglutaryl-CoA reductase)
- MELK (maternal embryonic leucine zipper kinase)
- PCLAF (PCNA clamp associated factor)
- RRM2 (ribonucleotide reductase regulatory subunit M2)
- TMEFF1 (transmembrane protein with EGF like and two follistatin like domains 1)
- TOP2A (DNA topoisomerase II alpha)
- TYMS (thymidylate synthetase)

Set: 18288381-Table2
Study: PMID:18288381
Link: http://genesigdb.org/genesigdb/signaturedetail.jsp?signatureId=18288381-Table2
